# replication fork protection complex

Organism: Canis lupus familiaris
Source: Gene Ontology annotations
Aspect: cellular component
Evidence codes: IBA biological aspect of ancestor; IEA electronic annotation

A heterotrimeric replication-pausing complex conserved in eukaryotes and associated with the replication fork; the complex stabilizes stalled replication forks and is thought to be involved in coordinating leading- and lagging-strand synthesis and in replication checkpoint signaling. Required for maximal fork speed both in vivo and in vitro.

Genes annotated directly (2):
- TIMELESS (timeless circadian regulator): part of, IBA; IEA
- TIPIN (TIMELESS interacting protein): part of, IBA; IEA

Identifier: GO:0031298
Synonyms: fork pausing complex; FPC
Parent terms: is a nuclear protein-containing complex; part of nuclear replication fork
